Set: FOXA1
Species: Homo sapiens
Database: Harmonizome dataset JASPAR Predicted Transcription Factor Targets
Description: forkhead box A1. This gene encodes a member of the forkhead class of DNA-binding proteins. These hepatocyte nuclear factors are transcriptional activators for liver-specific transcripts such as albumin and transthyretin, and they also interact with chromatin. Similar family members in mice have roles in the regulation of metabolism and in the differentiation of the pancreas and liver. [provided by RefSeq, Jul 2008] (NCBI Entrez Gene Database, 3169)
Link: http://www.ncbi.nlm.nih.gov/gene/3169
Set type: transcription factor
Association: target gene-transcription factor associations predicted using known transcription factor binding site motifs
Measurement: association by computational motif search

Genes (1440):
SYS1, HERC6, GALNTL5, SEMA6D, ECE1, VSIG10, GPN2, GABRA1, TMEM169, TRPV2, LGALS4, ARSD, C16orf54, AASS, BRME1, MBD3L1, FGF2, TATDN3, ZNF780A, GPR85, EVI5L, XKR3, SLC2A1, ZNF490, YTHDF2,
CNNM1, ATP6V1G2-DDX39B, DNPEP, TNF, PPP2R1B, TIMM9, CALCOCO2, POLR2B, CCDC9, POLR2G, NEK1, CD70, LOC401242, GMPS, RNF113A, NASP, CPA2, PHYHD1, PAH, PYM1, GGT5, B3GNT6, ARRB1, OR7D2, TCFL5,
SIK2, CXXC1, HYLS1, ARL17A, STAP2, NOMO3, C2orf42, CTPS1, HRH2, VPS26A, FAM9C, C11orf87, BCL10, TPCN1, RPRD1A, HOXD3, DDX4, WIF1, FLII, RGS12, ARHGEF18, PRM1, TM4SF5, UBE2U, CELF4,
SDC1, SSX7, TPM3, SCGB2A1, CASP4, LRRC47, ZNF134, IL33, RDH13, RAD51, TNFRSF12A, TRPC3, PLA1A, PLAC8, FBXL18, WHRN, PAPOLG, NDUFA1, ARHGEF33, MEFV, CARS1, MED12, NDUFB5, HCP5, PDCL,
DNAAF8, SNRPE, ANKLE1, KCTD12, STYXL1, ENPEP, SLC10A3, IGFBPL1, MED24, GLUD1, TLNRD1, ALKBH4, HAVCR2, ZNF627, RPL12, SPATC1, MCM10, ZCCHC13, RPUSD1, ARF1, MRPS9, PIGK, TRMU, AFF2, OSGIN2,
SPATA31C2, MILR1, UTP3, MORN3, PIP4P2, SCGB1A1, EPM2AIP1, MIEN1, KIF9, ZNF772, NUDT1, BOLA2B, CTTNBP2, DIO1, SCN2A, SNX18, CPA4, REXO1L2P, FAM187B, TCERG1, MBD3L2, SOD1, MMP1, CBY1, RHCG,
CNN2, RPL39, ADGRE5, EHMT2, C1QTNF3, GNL1, RPL23A, ARHGAP30, PDE12, ERG28, RILPL2, PSKH1, EIF3B, RPA3, KANSL2, PREX1, SRP9, ZBED4, SLC52A1, LIPH, TMC5, PTCRA, SP110, EIF2D, HLA-E,
ATP1A1, PPP2R3B, ALDH1L2, KANSL1L, ZNF837, MON1A, PLCG2, MPHOSPH9, MFN1, SBNO2, PTPN12, CBL, HOXD1, GIMAP6, TRAF1, ROBO1, PPIH, RNF111, KIAA2013, BIRC5, GADD45GIP1, POLR2J, GJD3, GAS8-AS1, LSG1,
BRD2, HEBP2, RPS17, SAXO4, SLC7A7, PRKAG2, GMFG, PKN3, PSEN1, EXO5, ZIK1, DNAJC12, UBASH3A, SCGB3A1, VCL, CTSH, SPATA31C1, CHST9, CHAF1A, PDE4D, KAT14, UNC45A, ZFHX3, RPS26, CPT2,
UBE2Q1, IL26, SYNJ2BP-COX16, GMEB1, CROCC, EIF3C, RNF39, SNX4, HOXA11, PLD3, TBL2, MAP1LC3B, COQ10A, REXO1L1P, KLHL41, CEP112, PANK2, OPRPN, PSMD12, ZNF208, DUSP21, GRPEL2, SPOCD1, ZNF28, DEFB119,
DGAT2L6, RABEPK, RNF13, PHYH, AZU1, RAB34, IL36RN, ASPDH, MAT2B, SRSF3, SAMD13, RSPH14, BCKDK, CFAP20, DOCK6, HDAC5, GALK1, PRRX2, RBMS3, ENTPD1, LSM6, GNPDA2, PRR27, ANAPC5, MTO1,
TBC1D4, ILDR1, RHOXF1, UQCC2, TEX11, POLR3A, ZSCAN31, PEX13, SAMD7, ASB13, CDC42EP4, NME4, CLDN6, PDE6G, SRI, HYCC1, SIRT6, SCN7A, ZDHHC4, PSMD8, ZNF714, ZNF506, ULBP2, XPOT, PEX19,
CXorf65, CSRNP3, ZNF430, LRRC57, KDSR, DNAJB1, MB, P3H2, FAF2, UBE2G1, TNFRSF9, C12orf42, TRPM6, ATG4A, PYDC1, CDC23, ZNF689, SLC35F5, RPL4, WASHC5, NRAS, HNF4A, SLC22A5, POP5, ERCC1,
EP300, LUC7L, LDLRAD3, BLTP1, VHLL, BRWD1, POGZ, FBXO17, KLK14, POLR3K, PARVB, POLR2J2, ATP1A4, MBLAC2, C2CD5, CLPB, RAB39A, SEC61B, CDC42, SYVN1, NUDCD1, TUBB8, TEN1, ZBED2, FLOT1,
CRLF3, TMEM179, ALDH1L1, YJU2, CGREF1, TRIM44, NFAT5, NR1H3, VPS36, FAM120C, NR1H2, ZNF615, HPRT1, TTC14, HTR1D, KIAA0040, RSAD1, GJB1, FBXL4, TDRD1, CTRC, SPATS2L, FBXO28, DRC2, BSDC1,
TSKS, RNF128, GSDMB, FMO1, LAMP3, SUCLA2, GPHRB, TANC1, GPATCH2, SIGLEC11, INAVA, ADH5, BTN1A1, FAF1, HLA-B, PRAME, STX11, SIGLEC15, EPB41, WSB1, SNRNP70, SYNPO2L, COPZ2, LALBA, VAPB,
GOLGA7B, CTXN2, KAT5, PIAS4, ABCA9, GTPBP6, NME1, ERVFRD-1, IL7, H2AZ2, MRPS21, ATP13A2, PORCN, ATXN2, TOR1AIP1, IPO11, UFC1, MGA, CLCN7, THRAP3, CYP11A1, TAF1C, CSDC2, ACER3, MEN1,
COX7A1, CYP21A2, CCNH, SAT2, PAQR5, ZYG11B, TRABD2A, PARP9, ACBD4, EPOP, CD22, NDE1, HSPB3, DELE1, SMARCB1, LRIT3, ATCAY, CPS1, SIX4, OMG, CATSPER3, UEVLD, UPF1, SSX2, OPN4,
MS4A12, ERCC5, SEC23B, XAGE1B, FAM124B, BBS7, BCAT2, PLCL2, CCNC, TOR1AIP2, TIMM29, CCPG1, PROS1, DOLK, CHCHD1, ZNF260, ZNF282, HSPA1A, ZNF704, PFKM, FOXR1, STOX2, DOP1A, PCDHB7, GPR6,
ADA2, PPIP5K2, GYPC, LRRTM4, POU5F1, PRRC2A, ZNF398, TUBA3C, UCP2, PRAP1, NME1-NME2, RNF220, TRIR, PDPK1, WNT8A, SLC25A26, XPO5, FRMD4B, CLEC3A, ATP5MF, CCDC25, NUCB2, PRTN3, BRF2, FRRS1,
VKORC1, ZNF396, RPTOR, TCHP, IL34, DPF1, SNRPG, EFCAB14, FBXO11, ABR, CDHR2, LHX9, CLK1, KLHL36, INTS6L, LRRC36, PPA1, DNAJB11, AHCTF1, PHYHIP, NRM, COX16, SPMIP10, MERTK, PRSS58,
CFP, HERC4, DAGLB, SPNS1, RTKN, MORN4, ACBD5, CWC25, SYNE1, GSR, SMPDL3B, ZNF879, CMTM3, MAP3K10, IFNGR2, ASIP, RORA, SCNN1G, ADGRE2, ADGRG1, CSTF3, CIT, TOX3, ATG2A, SETD2,
CCDC124, GIPR, RBP7, OCEL1, GJB6, WASHC2A, TCTN2, RNF168, RPS24, OTOA, TAS2R13, TAC1, RAB32, LINC00685, SSX5, NIPA2, TSR2, RPP25, ASCC2, MLST8, PCYOX1L, HOOK2, GPC2, DNAJC8, GSTA4,
INHBC, ABHD17A, LRRC10B, ARHGAP8, RPS6KA5, RSPH9, C7orf57, ZNRF2, PUM1, USHBP1, TMEM98, RPS3, USP4, DOCK7, BSN, NBPF11, TMEM70, RFPL2, RPL35, FEZ1, NEU1, SACK1B, HSPA13, GTF3C6, GPS2,
DAZAP2, ATF7, SEPHS1, RNF217, CAMK2A, COG6, GTF2A1L, ABCF1, ZNF500, RNF114, ATP5IF1, RRN3, RILPL1, EMC1, ADISSP, PFN4, NFATC2IP, SAXO6, PPP1R15A, SMAD5, CACNA1A, TFRC, CIZ1, ADAM7, GNB5,
ZNF814, CHD8, EIF3D, FASTKD1, RIMS2, THEMIS2, PTPRK, CCDC38, GAS2L2, SNRNP25, CELA1, RANGAP1, PSMD9, GIGYF2, CTDSPL2, NOL6, ZNF497, CCDC74A, TRIM43B, AIFM1, MAP2K2, KRT34, TRIM51, ZFR2, PTPN9,
MVK, YIPF4, CDY1, SGF29, TOP2A, TKTL1, SACM1L, DPF2, GBP4, ACSS1, TRIM60, FBXW7, REG1A, REPIN1, BCL2L13, EDARADD, UQCC6, SLC10A1, ZNF611, SAXO5, TNXB, LONP2, F11R, LRTM2, ANKH,
MS4A14, NAPSA, APOB, VARS1, C4orf36, MAGEB3, VPS25, ZNF251, C22orf15, G6PC1, GABRG2, LARP4B, VPS28, TBCCD1, QPRT, GLRX2, METTL2B, RAB40AL, DPP8, DHX40, CLDN10, ADK, EVI2B, RBM28, RAI1,
CATIP, STEAP2, DTNB, MRPL13, PRKD1, DCDC2, MPV17L, COX18, OSTC, TRIM15, STARD9, ZNF480, RPL18, RC3H1, PRIM1, HCFC2, SLC16A11, HIC2, ZNF214, KXD1, ZNF565, ATN1, ADA, DHX57, RMI2,
EIF3G, PDXP, PCSK5, SLC25A24, POMGNT1, CCR7, MUC17, OR52N4, SPOP, ALG8, ATP1A1-AS1, DNMBP, EIF3E, BICRA, APOOL, ORM1, RUNX2, CDY2A, WWP2, FIP1L1, TMEM250, MAD2L1BP, IZUMO2, MAGEA11, SLCO2B1,
POGLUT1, ENPP2, OPA1, IDH1, LARS2, ADAM2, MED16, SLC18A1, DGKZ, CHST2, CAMLG, RUNDC1, PHACTR4, KRT18, KLHDC8B, MIR3687-1, DPY19L1, LEPR, POP4, ITLN1, COQ5, KIAA0319, RTBDN, CALML6, ARHGEF39,
KCNB2, CDC123, DDX19B, KRT6C, CSN1S1, KIAA0930, AGMAT, LAS1L, NMS, ITFG2, LINC02870, EZR, ZIM3, MRPL4, UBE2O, VRK1, NBL1, FEM1A, FAXDC2, ATP1B3, TCF3, ASPM, LATS1, TRIM14, PCNX4,
MEI1, SLC35E2B, NAA20, PATJ, CCDC62, SUN1, B4GALT7, MLH3, FSHB, MYPN, SMYD1, ELAVL4, PLAUR, BMPR2, NOX5, C9orf152, TCF19, SELENOM, PRDX2, NLRP8, PLET1, CD2, AIMP1, IL12RB2, ACOT7,
INPP4A, LINC01565, PAM, SEC22B, MRPS27, SLC60A2, BABAM1, IPO7, GLCE, PES1, GIPC3, SLC30A6, ADGRE3, DMRT1, NTSR1, C2orf68, TRPV4, TPR, C2orf80, TRIM2, ARL4D, DNAJC15, ZDHHC6, IRF4, PAF1,
CLDN23, RASGRP3, FAM131C, PPARG, TGS1, CANX, HAUS1, PPP6C, BCL7B, DENND2B, PLTP, STKLD1, PAXBP1, PARVG, ALOX15B, NEUROD6, KATNAL2, SEC14L5, OR13A1, SPTBN5, GPRASP3, MRFAP1, HTR2B, SPINT1, IQCH,
CDYL, PLCD1, SELENBP1, WDR24, AP1S3, ZSCAN10, C1orf162, DNAH8, CYP11B2, HM13, RNF145, PALLD, ALDOA, ASAH2B, ASMT, ARHGEF19, RNF38, SMU1, KCTD15, GLT8D1, PPDPFL, ARL5A, DYNAP, TAF7L, MTCH2,
CDK11B, GOLM1, NPTX2, SULT1A1, SON, THRSP, SLC6A9, PSMB7, TMPRSS15, FREM1, TOM1, SAC3D1, SSX3, IKZF2, CACNG2, ZNF514, MTMR14, NUDT11, WDR81, PSMB2, NOXA1, TRIM36, NEDD4L, AGTR1, C16orf82,
PSMD14, PROCA1, LSM2, COQ7, FSCN3, TCEA1, FAM151B, RNF19A, COMMD4, TOP3B, HSPB1, LCMT1, ZMYM2, GET3, ASXL1, BOLA2, RB1CC1, SERTAD1, CARD6, ZNF567, TFPI, PCGF6, MIA2, KRTAP12-1, UBE2T,
EIF4G1, PTGR1, BTRC, BORCS7, PDLIM3, PNPLA5, NEK6, LINC03040, DDX23, GNG4, LRIF1, NUBPL, GAL3ST3, MIR3648-1, ABL2, DTX2, WDR18, PKN2, MTFMT, NUDT15, BTN2A2, UBL5, TMSB10, CDY2B, ZNF391,
GPX5, POLI, SLC16A13, SNX21, LRIG3, PRKAR1B, RNF186, JADE3, AMBP, ERN2, PDHA2, HNRNPUL2, METTL2A, ENOSF1, HAP1, IZUMO1, LGALS1, HIPK4, GOT2, NOMO2, RSBN1L, ZC3HC1, ZNF708, PRMT1, KIAA0586,
PIWIL3, RPS27, STX12, SHBG, KCND2, RAB3D, GCH1, STON1-GTF2A1L, ALOX12, UTF1, UBXN4, ENAH, CHRNA6, YY1AP1, C6orf132, DHX34, ZNF587, NMNAT3, KLHL34, MUC16, GRAMD2B, FABP7, PTPRB, PPP1R3B, HCG26,
PPEF1, AGA, RPN1, CALR, KLB, CPNE3, SVOP, ZNF285, NANOGNB, APOBEC3H, ZNF778, PDGFRL, CD14, GCNT1, STX19, DNM1, LHFPL7, SNX11, COL8A1, KIF3B, PCDH17, MED11, G6PC3, RIC3, DNM1L,
DPPA2, CXCR2, PABPC3, BSPH1, FABP4, TAFAZZIN, SEC23IP, GHRH, USP12, POLD3, DNASE1L1, INSIG2, FOXM1, HEXD, CR2, RPL11, CASP8, VCX3B, SHMT1, VSTM2A, BOLA1, DCAF4L1, TRIM43, KCTD19, TMEM184C,
KCNC3, CTSC, CCDC117, C8orf76, IL2RG, BCL9, EXOC3L2, GBGT1, LRMDA, NFKB1, TRIM34, FANCD2, FANCF, ATP5F1B, GABRB3, NLE1, PPP6R3, C6orf141, ERVV-2, RELA, RYR1, ITGAM, STRN3, ZNF138, RPRML,
THAP8, CMTM7, KRT81, MED25, DSG3, SDCCAG8, SNU13, GPM6A, MYOZ1, ALKBH7, GAS2L3, ABHD16A, CRYGD, CNRIP1, ALDH9A1, PPP1R14A, SF3B2, NOS2, MGAT4B, DHDDS, SDC4, JADE1, AURKAIP1, ZNF341, BBS9,
VPS4A, RTN4IP1, RPL36, ADAMTSL4, DLC1, SCN3B, SCPEP1, SLC25A33, CYP2J2, CACTIN, ABCA12, WDR74, TMEM183A, HLA-DQA2, BAG2, FXR1, UGT2B10, FBXO42, GGA1, LYSMD2, TTLL12, EPOR, ARHGAP19, DNPH1, GDAP1L1,
CT45A1, FCGR1BP, YME1L1, C14orf93, STAR, SLC35C1, MIEF2, PDCL3, BIN2, PLEKHG4, HEPHL1, CSNK1G1, CLEC4G, GAS2, TM6SF1, ACKR4, OASL, PLEKHS1, NFKB2, NKX3-1, ESR1, ESCO2, FUNDC2, KCNMB3, MTF2,
PRSS8, LYSMD4, LOC81691, FAM13A, VPS33A, NRBP1, NXN, TIGAR, RNFT1, CNDP2, DPRX, TMEM92, DHRS7, IL20RA, UBE2V2, SSX2B, PGCKA1, OPN1MW2, FAM13C, PEX6, HOMER2, RALGDS, CDH24, HELZ2, ECE2,
DNHD1, SMG9, H1-2, RCN2, C11orf58, HAUS4, CENPC, TULP1, NUP214, ZNF594, PRXL2C, GALK2, PYCR2, ARL17B, SLAMF7, FOLR1, CDK11A, MED21, BBLN, PDE11A, UTP6, SRARP, RBPJ, NFKBIZ, SPATA45,
MXI1, ATG4C, TMEM94, SCO1, USP14, ITLN2, JMJD1C, C6, CSNK1G2, AMELY, EMP3, TOM1L2, DMBX1, RGS1, ASB16, NCALD, CDV3, WDR72, C2CD2, NPEPPS, NEK7, GAPDHS, MBNL2, ZNF257, ATAD5,
EPS15L1, BIN1, PDHB, SIRT4, MRPL16, ST3GAL4, RYK, CBFA2T2, NUBP1, CD40, DYNLT1, METTL27, SLC67A2, DDX39B, RBM5, TYSND1, TAF5, BORCS6, TMEM183BP, UTP14A, NBPF14, TIMM17A, CHERP, ANXA9, CARHSP1,
EHD2, PREX2, FGR, METTL3, ARSF, FGA, PTPN11, FYTTD1, HNRNPL, CDY1B, KHDRBS2, ADCK1, LMAN1L, MAPT, CCDC22, KCTD3, TRNAU1AP, FAM120A, KDR, CLDN18, SLC35E3, AK4, ATP6V0A4, RHPN2, MPZ,
DNAJC1, PMM1, P2RY12, NCOA2, AFM, FOS, KCNJ14, CCDC74B, SH3GL1, TRAPPC3, DMD, SLC39A5, RETREG3, PRAMEF19, PLSCR3, CABP5, TPRKB, SLC61A1, IL4, DIAPH3, KAT8, PEAK3, PTAFR, MTHFD1, CD160,
FIMP1, PCED1B, TMEM88, GNE, ANGPTL6, RND1, ECSIT, ZC4H2, DHPS, ZNF335, GLUD2, SLC52A3, FAM184B, NLRC4, GPR68, ECM1, ZBED5, GRM3, BTF3, DUS3L, ELAVL1, LRRC4C, WWC1, STARD10, MYB,
EEIG1, CLEC10A, RFLNB, CHL1, C1QTNF1, ITGB2, FKBPL, NLRC3, EPO, CREG1, DPYSL3, RHEBL1, ZNF121, MAST1, IPCEF1, CLASRP, SHLD1, CRB3, PLEKHG7, XIAP, TRIM40, NCMAP, WDR43, ZKSCAN5, SPESP1,
CASS4, SLC71A2, CCDC54, ZNF860, ADGRA2, POLR3E, LMBR1L, TBR1, SSX1, NEUROD2, ARL13A, TGFBRAP1, ACY3, PXN, SYNGR4, TLR1, ZFP57, C20orf173, ZC3H8, NBPF3, MYO5C, AP2S1, RECK, DCST1, CNTNAP4,
RHOV, PTPN20, TTLL5, CNIH3, ITGAD, EPSTI1, TMEM107, CD1E, CYTH1, LGALS7B, TTC1, UBE3D, SENP2, SDHAF1, ABCC10, DYNC1LI1, CFAP43, PARD3, SAAL1, OR10H1, ABRAXAS1, SNW1, NBPF15, TEDDM1, TRAF5,
CNPY3, TRIM26, AARSD1, RACK1, TNNI1, TRAT1, DIS3L, PPP1R12B, SLC4A1AP, ZNF441, REG4, ETV3L, BSPRY, SERPINB9, LAMA4
